Disease: aminoglycoside-induced deafness
Species: Saccharomyces cerevisiae S288C
Database: Alliance of Genome Resources disease annotations
Description: A drug-induced hearing loss characterized by hearing loss induced by therapeutic doses of aminoglycoside antibiotics that has material basis in mutation in the mitochondrial genes MTRNR1 or MTCO1 in combination with homozygous mutation in TRMU on chromosome 22q13.31.
Identifier: DOID:0111734
Synonyms: streptomycin-induced deafness; streptomycin ototoxicity
Parent terms: is a drug-induced hearing loss; is a sensorineural hearing loss
Evidence codes: IEA electronic annotation

Associated genes (1):
- SLM3 (tRNA-5-taurinomethyluridine 2-sulfurtransferase): implicated via orthology, IEA based on TRMU (Hsa)
